# Juvenile retinoschisis

Organism: Homo sapiens
Source: Enrichr library Rare Diseases GeneRIF ARCHS4 Predictions
Set type: genes associated with a disease
Resource: https://www.ncbi.nlm.nih.gov/gene/about-generif

Genes (200):
ZNF446 NPTXR CHD5 CAMK2B ARNT2 SYT11 PLEKHB1 ADGRB2 TMOD2 SEPTIN4 PNMA8B SYNGR1 SLC6A7 DLGAP1 CORO2B SYN2 SNAP25 NXPH3 KIAA0513 KCNJ10 KIF5A CALM1 EPB41L1 KCNQ2 AGAP2
CDK5R2 PPFIA4 APC2 MCF2L SCAMP5 DLG4 DIRAS2 LRRC4B TMEM59L NCDN SEPTIN5 PRRT2 ATP2B3 LRRC24 APLP1 IDS ADAM11 DNM1 RLBP1 SNCB RASGRF1 DPP6 SCN2B MAPK8IP1 SULT4A1
UNC5A SLC12A5 BRSK1 JPH3 GABBR1 PDZD4 THRA MAP1A BRSK2 PSD PACSIN1 GGCX VAMP2 KIF3C CLIP3 SLC27A1 NFASC SLC6A17 ATP1A2 E4F1 LYNX1 CADM4 VSNL1 B4GAT1 CIMAP1A
KCNC1 MAST1 ASPNAT PPP2R2C TMEM151B PEX39 KCNA2 CSPG5 ATP2B2 PAQR6 RAB6B NAPB CPLX1 SLC1A2 CTNND2 MTURN GPRC5B ATCAY RAPGEF4 TSPAN7 ARHGEF4 GAS7 SNAP91 SPARCL1 MAPT
STMN3 CHN1 CAMK2A SV2B COX20 IFFO1 GALNT17 RAB11FIP3 GNAO1 CALY PHYHIP CERS1 OR6L2P SAMD14 KCNJ9 GPR37L1 NDRG4 ABAT BSN SLC17A7 ENO2 B3GAT1 TPPP ACSL6 GABRD
KIF1A KCNT1 SYT2 SYP CDH22 NYAP1 NCAM1 SCD5 CA11 GRIN2C STXBP1 LMTK3 FAM131B SLC6A1 FAM131A CADM2 CADM3 PRKAR1B PIANP NTN3 WFIKKN1 SLC22A17 APBB1 CPLX2 AJM1
MAPK8IP2 RBFOX3 DNAJC6 DTNA HPCAL4 NRXN2 GDI1 RP5-1187M17.10 SLC8A2 SNPH FBXL16 SV2A KNDC1 IQSEC3 CEND1 SEPTIN3 ACP4 RIMS3 GPM6B FAM163B RAB3A OLFM1 APBA2 HCN2 CELF3
SYT1 SPTBN4 CASKIN1 REEP2 DOCK3 CACNG7 MAP2 DOC2A LGI3 RPH3A STX1B LSAMP GRIN1 NDRG2 TUBB4A SRCIN1 SYN1 CABP1 UNC13A RUNDC3A DMPK MAPRE3 ABCA2 GABBR2 FAIM2
